Disease: uterine cancer
Species: Danio rerio
Database: Alliance of Genome Resources disease annotations
Description: A female reproductive organ cancer that is located in the uterus.
Identifier: DOID:363
Synonyms: CA - cancer of uterus; cancer of the uterus; cancer of uterus; malignant neoplasm of body of uterus; malignant neoplasm of uterus; malignant uterine tumor
Parent terms: is a female reproductive organ cancer; is a Uterine Neoplasms
Child terms with annotated genes: endometrial cancer (230); placenta cancer (13); cervical cancer (137); uterine carcinoma (59); uterine corpus cancer (4)
Further genes annotated only to more specific terms: 357
Evidence codes: IEA electronic annotation

Associated genes (7):
- l1camb (L1 cell adhesion molecule, paralog b): marker via orthology, IEA based on L1CAM (Hsa)
- hmga1b (high mobility group AT-hook 1b): implicated via orthology, IEA based on Hmga1 (Mmu)
- hmga1a (high mobility group AT-hook 1a): implicated via orthology, IEA based on Hmga1 (Mmu)
- letmd1 (LETM1 domain containing 1): marker via orthology, IEA based on LETMD1 (Hsa)
- ebag9 (estrogen receptor binding site associated antigen 9): marker via orthology, IEA based on EBAG9 (Hsa)
- aurka (aurora kinase A): implicated via orthology, IEA based on AURKA (Hsa)
- l1cama (L1 cell adhesion molecule, paralog a): marker via orthology, IEA based on L1CAM (Hsa)
